GO term: S-(hydroxymethyl)glutathione dehydrogenase (NADP+) activity
Species: Aspergillus nidulans FGSC A4
Database: Gene Ontology annotations
Description: Catalysis of the reaction: S-(hydroxymethyl)glutathione + NADP+ = S-formylglutathione + NADPH + H+.
Identifier: GO:0106321
Parent terms: is a S-(hydroxymethyl)glutathione dehydrogenase [NAD(P)+] activity
Aspect: molecular function
Evidence codes: IEA electronic annotation

Genes annotated directly (1):
- ANIA_07632 (bifunctional alcohol dehydrogenase/S-(hydroxymethyl)glutathione dehydrogenase): enables, IEA
